# U4atac snRNP (GO:0005690)

Organism: Mus musculus
Source: miEAA, GO Annotations indirect mature

microRNAs (7):
mmu-miR-129-1-3p, mmu-miR-1892, mmu-miR-3961, mmu-miR-1896, mmu-miR-335-3p, mmu-miR-5120, mmu-miR-129-2-3p
